Organism: Homo sapiens
Source: Enrichr library Rare Diseases GeneRIF ARCHS4 Predictions
Set type: genes associated with a disease
Resource: https://www.ncbi.nlm.nih.gov/gene/about-generif

Genes (200):
ACADS, ACADVL, ACO2, ACSS2, ACY1, ADRM1, AGPAT2, AHCY, AKT1S1, ALDH4A1, ALDOA, APEH, ARF5, ARHGEF16, ASL, ATAD3A, ATP5F1B, AURKAIP1, BCAT2, BCKDK, BSG, CCT7, CDC45, CDT1, CHCHD10,
CHLSN, CHTF18, CLUH, CMBL, COASY, COMTD1, COQ8A, CORO1B, COX5A, CRACR2B, CRAT, CS, CYC1, DCXR, DDT, DDX54, DHCR7, DNPH1, DUS1L, DVL1, DYNC2I2, ECH1, ECHS1, EIF3G, EIF4EBP1,
EIF5A, EPN1, ESRRA, ETFA, FAM234A, FARSA, FASN, FASTK, FASTKD4, FDPS, FGFR4, GAMT, GET4, GIPC1, GOT2, GPAA1, GPI, GPS1, GPT2, GPX4, GYS1, HACL2, HSD17B10, HSF1, IFRD2,
IMPDH2, INTS1, ISOC2, KEAP1, LDHD, LONP1, LRP5, LRRC20, LRRC45, LSM4, LSR, MACROD1, MAD2L2, MAF1, MAZ, MCM5, MCM7, MIF, MLF2, MLST8, MPST, MRPL12, MRPL28, MRPL37, MRPL38,
MRPL4, MRPL41, MRPS2, MRPS34, MVD, NAA10, NAXE, NDUFS8, NDUFV1, NECAB3, NELFB, NME2, NME4, NOC2L, NR2F6, NUBP2, PACSIN3, PCK2, PCYT2, PFKL, PGM1, PHB1, PKMYT1, POLD1, POLD2,
POLDIP2, POLR2E, POLRMT, POR, PPP1R16A, PPP4C, PPP5C, PRELID1, PRMT1, PSMD3, PSMD8, PTGES2, PTPA, PUF60, PYCR1, QPRT, RAB1B, RALY, RBBP8NL, RBM42, RCC1L, REPIN1, RHOT2, RPL8, RPUSD1,
RUVBL2, SACK1H, SCRIB, SDHA, SF3A2, SGTA, SHMT2, SIVA1, SLC1A5, SLC25A10, SLC25A11, SLC25A6, SLC29A2, SLC2A4RG, SLC33A2, SLC39A1, SLC4A2, SLC5A6, SMARCB1, SMARCD2, SMPD4, SNRPA, SNRPB, SREBF1, SRM,
STARD10, STBD1, STOML2, STRA13, STUB1, TECR, THAP7, THEM6, THOP1, TK1, TMEM141, TMEM161A, TMEM52, TOMM40, TRAP1, TRIM28, TUBG1, TUFM, UQCRC1, UQCRFS1, VARS1, WDR18, YDJC, YIF1A, ZNF768

Gene set: 2-Hydroxyglutaric aciduria
